Organism: Homo sapiens
Source: Enrichr library Virus-Host PPI P-HIPSTer 2020
Set type: human proteins that interact, or are predicted to interact, with a virus or viral protein
Resource: http://phipster.org/

Genes (32):
APP, BAG3, C4BPA, CD101, CD46, CD55, CD8A, CSMD1, CSMD2, CSMD3, CSNK2A1, ELAVL1, EP300, FN1, GRB2, ICAM1, IGSF3, LAMA2, NPM1, SELP, SFN, SRC, STAT1, STAT3, SVEP1,
TIMD4, YWHAB, YWHAE, YWHAG, YWHAH, YWHAQ, YWHAZ

Gene set: Human rhinovirus B83 1B
